Organism: Homo sapiens
Source: miEAA, HMDD precursor

microRNAs (1):
- hsa-mir-146a

microRNA set: Alcohol Use Disorder
